Gene list: PMC7843016-pone.0246106.s007.docx-0-TSA Up Da Down
Species: Homo sapiens
Database: Enrichr library Rummagene signatures
Study: PMC7843016
Set type: gene sets mined from supplementary tables of open-access papers
Resource: https://rummagene.com/

Labelled up (20):
NEK1, MAN1A1, ZNF665, RPS6KA5, CCPG1, PPP2R3A, RUNDC3B, GLDC, ZNF347, CPM, ZNF45, ZCCHC24, UNC45A, RTN2, RAB23, HEY1, MNS1, ZNF160, ISL1, PIGL
